thiolester hydrolase activity (GO:0016790)
Danio rerio, FishEnrichr library GO Molecular Function 2018

Set type: genes annotated to a Gene Ontology molecular function

Genes (12):
esd, lypla1, lypla2, lyplal1, ppt1, ppt2a.1, ppt2a.2, ppt2a.3, ppt2a.4, ppt2b, si:ch73-95l15, ufsp2
